Organism: Homo sapiens
Source: Enrichr library Jensen DISEASES Experimental 2025
Set type: genes associated with a disease
Resource: http://diseases.jensenlab.org/

Genes (2124):
DHX8, MASP2, PFKL, EDC4, ZNF805, TRPC3, C1orf226, VPS9D1, UBE2S, USP49, IFNAR1, RHOA, HLA-DMA, FCGR2B, COG6, TRAPPC10, UNC5B, MRPL28, DDN, CARD14, KIF21B, BAG5, SMCO1, PBRM1, DUXA,
BTNL2, IL21, ICAM5, SLC60A2, SPACA4, TERT, TAS2R38, HFE, GJC2, DCTN4, CRIP3, TAC4, GAGE12D, CCDC9B, CD160, LIMD1, MGP, BOC, IL12B, SLC22A7, PWP2, BNC2, RPP25L, IRF1, TUBB,
DYNC1I1, LRRIQ4, TBX2, FYN, RUMY1, AQP1, CHST5, FBXO45, ATF6, PGBD1, ELMO1, IL6, MUC1, CRYBG1, TCTA, DHX16, PCNX3, DCPH1, OR11A1, PYGM, SPNS2, RASIP1, GPR137, NFIB, ZNF512,
AMBP, SLC7A7, H2AC4, SPATS1, STIMATE, TCF7, SAMM50, FRMD4A, SPATA2L, HLA-C, REV1, HCRT, CTRL, HIPK1, H4C15, CLEC5A, DPEP3, TTBK1, IL12RB1, SMYD2, LY6G6F, RAVER1, SNX13, C1orf141, NXPE3,
GSTM5, IL5, RALY, PGPEP1, IL6R, PKD2, NFATC1, DDX39B, GAGE1, SEH1L, CCND2, BOLA1, BCAS3, ATP11A, CDC42EP5, NICN1, BMF, ZNF664, MIF4GD, POU2F1, CLIC1, GPHRA, DUSP3, AHCYL1, ZC3H12C,
ZNRD2, RNASEH2C, NEUROD2, RNF41, CD80, MEOX2, TIMP4, SLC25A28, FCRL3, STAT4, TMEM150B, NCOA5, CEP170B, SBNO1, SYNE2, POU5F1, SHLD2, FGFR3, CASP7, LDHAL6B, CA11, CRHR1, H2BC3, RPL41, KLHDC10,
PSORS1C1, FCRL2, GKN2, GNG13, HLA-DMB, CCR1, TOB2, UHRF1, C11orf24, PADI2, PPP1R18, SOX6, ATP13A2, ZBTB12, H1-6, NME4, ICOS, INPP5B, PAPOLG, ESRRA, RASGRP1, ATP9B, ZNF3, LCE2A, DRD4,
DNMT1, ZC3H7A, ZNF646, SLC4A10, CD300LG, DUS2, CIROZ, NRG4, IBSP, RASGRP2, P4HA2, TNFSF4, MYL6B, AARS2, TNFSF8, TAF3, FAM3D, DLK2, RPUSD2, LHX2, COL14A1, ITGAM, H4C2, MTOR, OR10C1,
ZSCAN12, BRAT1, H4C14, SSR1, REV3L, RGS11, RNF39, FADS1, PRR13, LCE1C, DEF8, OR2H1, AGPAT1, RANBP10, TRPT1, DMRTA1, CBFA2T3, METTL26, GABPB2, RNF114, RABEP1, PRMT1, USP8, SHISA7, SEC24C,
HES5, ABCC8, SEMA6C, RAD51, DISP2, MICB, RPS6KA2, ADO, TICAM1, PADI6, ZNF300, HIC1, WNT16, IL18R1, SUOX, DPYS, SLC26A11, SLCO1B1, PDZK1, PTHLH, DCSTAMP, SFRP4, AP2A2, CLCN6, YDJC,
FADS2, ILF3, EIF3E, SCYL1, FAM3C, SLC39A5, VEGFB, RIMS2, COBL, LY6G5C, TRIL, FLG2, HAGHL, ABLIM2, EIF4A3, SPTBN1, AP4M1, HLA-DQB2, RRAS, CCR3, DGKQ, CAVIN1, DNMT3L, BBS5, EP300,
DCTN2, TRIM49, SNN, GNB1L, RERE, GPR35, APOM, CSF2, FUT2, AMHR2, GSTM3, EZH1, AKAP11, DDX6, EBF1, EHBP1L1, ADCK5, SCAMP3, PIGX, MUC22, RPH3A, H2BC4, FILIP1, PPP1R3B, SERPINB6,
RND1, GZMH, RSL1D1, MAPKAPK5, CDHR5, DCTN3, C20orf173, IKZF4, CNGA1, ZFP57, LCE2D, GSDMC, SLC6A19, C2, AIM2, BCL2, BOP1, TNFRSF8, DDA1, NEMP2, ZNF12, CD28, TTYH3, BSN, FNDC4,
FAM107A, BAZ1B, FTO, RNFT2, NIPAL1, ELFN1, B3GNT2, ANXA3, COL27A1, NRM, SERP2, UPK2, WBP11, NDST2, FKBP14, IRF8, H2AC8, H3C14, ATP6V0A1, PLIN3, BBS7, IRX5, ADPRH, CNPY4, SPP1,
CREG1, ARHGAP9, RPP14, ARL14, PGA4, EBF2, BRMS1, FBXL6, DPEP2, FAM13A, GPANK1, SNX25, ATXN2, RHOT2, ACTR2, AAAS, PNPLA5, UBAP2L, KLC1, PYM1, FEM1B, KCNK4, GPR31, SLC12A4, VDAC1,
SEPTIN5, CRNN, GART, H4C4, SUMF1, FCGR3B, TIMMDC1, UBASH3A, MYO1E, FLNB, CHRNA9, H4C8, FZD7, NEK6, H2BC8, H2AC1, HBM, PDE6H, SLC24A4, SURF4, RPS6KA5, CLEC18A, PPP4R3B, TOMM7, EN1,
NFKBIA, TYR, GKN1, AGER, FAM53A, HS3ST3A1, UHRF2, NKAPL, CDK5R1, SEC16B, ADGRD1, STX8, RHBDF1, LRRC31, PPP2R3C, PANK4, F2, HAO1, HSD3B7, KIF3A, DDR1, PLEKHG6, CDCA4, TNFSF11, SNRNP48,
LONRF2, MYDGF, SNRNP25, INHBE, MRPL34, FCGR3A, GLI1, MBLAC1, ANKMY1, YPEL1, IFIH1, METTL2B, RREB1, ASCC1, ERBB3, CMC1, LDLRAD3, PDE4A, FDX2, LCE2B, GPSM1, STXBP6, BPTF, FKBP8, CD200R1,
CNPY2, MRPL4, AKTIP, ARF1, AGK, NRROS, SCRT1, TNFRSF6B, MFN2, RAN, ACSF3, CLPTM1L, SAG, ARHGDIG, CAST, NFKBIZ, PLCL1, PDE1C, ADGRG6, SEC62, MUSTN1, TIGD2, NCDN, TTC34, GPSM3,
ACSM1, NEUROD6, RSPH3, BRWD1, STAT1, GPR65, TNFRSF9, RNF182, RIPOR3, NRBP1, PGAP3, RHOH, LAIR1, SMG7, MTHFR, SLC29A2, OPN1LW, FBXO22, SLC45A1, RNF146, PKD2L1, ABCG2, MACROD1, CDK2, PSMB9,
PRUNE1, SLK, ATG13, PDE2A, ORAI3, PRRT1, MAPK13, GABARAPL2, PRRG2, STAT5A, NAA25, SLC9A8, CSNK2B, C19orf85, SFTA2, TRIM38, RAET1L, ISG20, SLC2A4RG, CLIC4, RFX3, PADI1, SPPL2C, HNRNPUL1, ZSCAN26,
HLA-DPA1, OMG, SCT, TSKS, GINM1, BRD2, SCNN1A, TSBP1, MEIS1, TNC, SRMS, BMP5, PLVAP, RNASET2, IBA57, RPL28, AEN, AGPAT4, EMSY, ACSM3, TPCN2, PCLO, GRID2IP, TDRD10, LIX1,
TMEM190, MCL1, JPT1, RBBP5, FRK, LY6G6C, EIF3H, RPRD2, RXFP2, IRGM, LRRC18, RAB31, RASSF7, EPHA10, LCE3E, ZMIZ1, RCN3, KIF15, DNAI1, CASTOR1, PTPN4, MRPL52, MYO1D, MCCD1, MUCL3,
MEN1, INAFM2, FKBP2, GLDC, RUNX2, DECR2, ITGAD, TMEM74, PPARA, GREM2, TNPO3, KRI1, ARFRP1, GATA3, PLOD1, NEU1, GOT1, GHRHR, YRDC, ENHO, MICAL2, WDR24, MUC21, MAGI1, HLA-DRA,
AMT, NBEA, HCN3, CDH13, ARID3C, HCFC1, CUX2, HSPA1L, HSF1, SERBP1, ASTN2, POLR1C, CAPN11, KCTD6, ITPRID1, ETV4, SH3PXD2A, BOK, FOXP4, SLC61A1, CHADL, ABHD8, EIF2S2, HIBCH, TAPBPL,
OPTN, CDK5RAP2, HDAC9, MAP3K11, ICOSLG, TNFRSF1A, CCHCR1, SLC17A1, PCSK1, IGF2BP2, UBE2L3, CLK2, C6orf15, EIF4H, HLA-DRB1, TPD52, FERMT3, ATP8B2, ZNF318, TBCA, PGA5, PDGFB, PEX13, CACNB3, ANXA9,
SLC35D1, GZMB, SLAIN2, FAM219A, PLD4, BLK, PHLPP1, GTF2H4, DOK6, STEAP1B, FLACC1, FAM167A, ISLR2, PPIL4, SIGMAR1, ATF7, MPIG6B, IGSF3, APOF, GAGE2A, BBS12, DDR2, LCE1A, SLC44A4, ANO8,
BCL7C, MED24, NTN1, KCNQ1, KCTD17, TNFRSF11A, PRM2, NME8, PPP3CA, PLAU, SNX20, CCDC116, ACTN1, ADAMTSL4, OR9A4, GDF5, ATP5MC2, KIF5A, WDR90, AIRE, NFAT5, CXCR5, TYK2, CNTNAP1, P3H2,
TFF2, LRRC25, ZNF853, RNPEPL1, SAPCD1, GABPB1, TMEM116, OTUD3, AP5B1, LIMK1, TNIK, CASP10, REM2, GNL3, RELA, LIME1, LCE1D, AHCYL2, FAM151B, CD86, KMT5C, SMIM3, TUBG1, ANXA6, SEPTIN2,
MMEL1, PSMA6, GRHL2, TUBG2, GAA, PRTG, DCLRE1B, PER3, CKB, SON, B3GLCT, H2BC7, PARP10, TREH, PPIP5K2, PPP1R17, ATE1, LCE3B, PIGV, OLFML3, CSK, SLC29A1, NUTF2, SPRED2, IL19,
SLC1A2, PGAP6, PRKAG1, SPOCK2, CD226, LILRA4, BAD, RBPJ, SCAMP2, EDC3, IKBKE, BCL2L12, DDB2, ARHGEF38, PEX1, L1CAM, BST2, TMEM191C, C19orf38, TRAFD1, KIF24, RETREG3, BCKDHA, CIAO3, SLC6A15,
HSPA1A, CCDC110, IL11, SLC12A5, TMEM39A, CYP21A2, BCL2L11, ZDHHC3, RAB1B, KIF12, HERC2, CFTR, LSM2, C11orf21, GDF15, ZC3H6, DMP1, HBQ1, C1QBP, NTRK2, RFTN2, DUSP28, PPM1G, GCKR, HAX1,
NUP85, LTBP3, STARD3, REL, ISOC2, OR2H2, ANGPTL7, SELENOS, PTPRC, KCNJ1, MLX, TRIM77, SEPTIN8, CFAP410, FGF21, PSMC3IP, ABCA5, SLC30A8, GMEB2, PGA3, MED30, RELCH, SAV1, S1PR5, UBE2E2,
NEDD4, MBD2, MRGPRD, STAT2, CD40, CNIH2, POLI, UBAP1, MMP14, TXK, FRS3, RPS6KA4, VPS37C, HTR1A, BACH2, SCRN1, IL31, SIRT4, MYBBP1A, CS, SSMEM1, SNX32, TAF2, DNAJC4, PLEC,
EPPK1, CKAP5, IFI16, H3C15, TTYH1, CAMK2G, GP1BB, MTTP, ULBP3, TUBB3, CNOT4, SV2A, ETV7, TRAF1, ZNF264, HIVEP2, ALDH1A2, PAGE1, NOB1, SURF1, GOLGA6A, RAC2, CPED1, JAZF1, RMI2,
ANTXR1, CDC42BPG, EFCAB13, LTBP1, GLI3, AQP12A, BCL7A, CCDC69, NFKB1, IL4, FKBPL, TACC3, MAST3, LPP, TRIM64B, ZPBP2, TNFAIP3, APOBEC4, PRDM1, TSPAN33, STX4, SIM1, WNT7B, GLS, MRPS28,
LY6G5B, NKX2-3, PLXNA2, SYNE1, RNF5, RPAIN, STAMBPL1, ZIM3, CNTFR, ZSCAN31, IL2RA, KDSR, C4B, TBX1, IL15RA, PHRF1, HLA-DRB5, FAM162A, GSTCD, LRP10, UBE2Q1, KAT5, KATNA1, ATG16L1, PHETA1,
ARF3, NCOR2, GUK1, MDFI, KAT7, UBASH3B, HLA-DOA, RFT1, DBNDD1, AXIN1, UBE2Q2, MTX1, CCDC71L, SKP1, SLC52A2, MPP3, NPEPPS, BMP4, HADH, LTF, CCNI2, PRRC2A, ANTKMT, KEAP1, CDC42SE1,
HTR1E, C1QTNF6, ZCCHC24, SNAPC4, RASSF5, MEGF9, MBD6, ZBTB40, ATL1, TMPRSS6, GRB10, GJC3, TNFRSF11B, AAGAB, WNT2, PDGFA, MSLN, ACSM2B, CTSG, SFMBT1, ESR1, MAP4K2, ABCC10, ADM5, CCDC88B,
POLR3K, PACSIN3, C6orf47, CELF2, IRF3, LYPLAL1, NFKBIE, LCE6A, CALCOCO1, NOS2, CSF1, TOPORS, MYRF, TMEM50B, ABHD16A, COL10A1, PHF5A, SMAD3, KCNJ11, SF3B4, ITGAX, UTS2, TCAP, RMDN3, ZNF648,
TMEM129, VAMP1, ACTA2, ETS1, FLI1, CORO2B, LNPEP, TMEM238, CHST6, CCRL2, ZKSCAN3, MYORG, RPL18, FAM234A, CAMSAP2, RAB2A, STARD6, DMD, CRADD, ACOXL, ECHDC1, HRK, ATF6B, VWA7, TMEM231,
RNF215, CYTH4, RDX, HMGCLL1, CFAP97D1, SLC25A19, CNTNAP2, THBS3, CTLA4, PHC3, SH2B3, PTPN14, ACAD10, CDC37, FMN2, FUT1, NF1, PHF19, PLEKHH3, HLA-A, RILPL2, TESMIN, ACSM2A, MRLN, HSD17B7,
LDLRAD4, C5, LRRC43, NINJ2, DHRS9, PBX2, UBE2E3, AURKC, GAL, MFSD6, DSP, HLA-F, CDH22, CDK12, SLC35B3, PCSK6, PRPF3, SSTR3, TSLIG3B, WNT1, STUB1, RUNX3, ISYNA1, SLC26A8, CARD9,
CCDC78, PRMT2IP, OR2C1, TMEM258, BUD23, RAD50, GRM4, C4A, MECP2, SRP14, SF1, RNF186, KIZ, LMAN1L, CFB, RPGRIP1L, CFDP1, HORMAD2, UBD, IRAK1, TZMP1, ERP27, FCGRT, BRSK2, NUAK2,
BAHCC1, C1orf167, PNMT, EEPD1, DNLZ, QTRT1, AHNAK2, CARD11, SYN2, DPM3, FER, OTUD7B, YIF1A, FAP, IRF7, ITIH3, ZC3H10, SLC13A4, THAP11, CYLD, CDK15, POPDC2, SLU7, PTK2, CLDN23,
CLIC6, CD44, KCNH7, NAA10, ZNF668, ZNF365, H1-3, MIP, SOST, MARK3, GAK, USHBP1, ALDH7A1, TSPAN32, THADA, SLC17A2, PPP1R1B, INPP5D, COX6B2, SLC50A1, SPTBN2, ZBTB46, STX2, FGFRL1, BLOC1S2,
MMP9, KIAA1143, MAGI3, PXT1, PABPN1L, PTK6, SPCS1, OCA2, NKD1, FNDC11, COPS6, TMEM151B, STK39, OCEL1, RIN3, DDAH2, ZC3H12D, MAPK14, IRF5, NRXN2, IL11RA, ZMYM4, CCDC3, RTL10, TRPM5,
ATP6V1G2, MIIP, SYNGR1, SPHK2, TNP2, MUC5AC, CD200R1L, IQCE, DENND11, BOLL, TGFA, KCTD20, WNT10B, CLN6, ST7, ZNF200, LUC7L, PRSS53, RAB40C, TRIM39, RSPO2, KCNE1, KIAA0319L, CCDC91, KCNH4,
ADIRF, WEE2, AQP12B, DEAF1, AIF1, SNAI1, TMEM151A, NPPB, KMT5A, CEP76, CATSPERQ, NPRL3, COQ10A, OR5V1, SMCO3, TRAK2, TMEM91, TRMT112, WLS, SLC39A8, ACOX2, PRKN, KIAA2013, PSMB10, GPR141,
SCHIP1, NR1H3, CENPT, LOXL1, FBXL19, ERP29, KRTCAP3, CDC5L, HECTD4, RSBN1, STX1B, CXCR4, CCR2, TMCO5A, MYNN, ITIH4, EXOC2, ARHGDIB, BCL9L, PRR12, MAPT, GALC, PAPPA, MYOM3, TG,
DIABLO, MUC5B, NUDT2, STARD3NL, LEF1, CD81, FLOT1, GLT8D1, RPLP0, SETD1A, ACAN, COA8, LCE2C, H2AC20, SPATA18, SPATC1, KDM5A, MOG, LRP2BP, SERPINB9, TMEM187, HBZ, DRC2, CEP19, USP50,
TAB2, RNF32, CCL27, FGF18, MANSC4, C1orf56, DYRK3, PXK, CYP1A1, RBM4B, LCE1B, INHBC, ZNF438, CD5, PRDX6, AP1M2, TFF1, IFNGR2, GHDC, H4C1, PFDN5, ATG5, LTBR, CLNK, NELFE,
SMARCC2, ELL, ABHD6, EOMES, XCL2, LCE4A, RPS26, LBX1, RBM4, TXNDC11, HSPB9, NACA2, CD248, DHH, ZNF316, DNASE1L3, KPNA4, PYHIN1, PIBF1, MYMX, PRICKLE4, DUSP22, FOXP1, ADCY6, PRDM7,
SEC16A, NCR3, CCDC32, AGTRAP, MAFB, MRPL55, TMEM42, CD9, HSP90AB1, IFI30, LRP2, LY6G6D, TIPE1, NOX4, H2BC6, NUCB2, MARS1, ANO6, DHX33, MECOM, NUP88, ENTR1, COMMD1, STK25, ANKRD37,
TBC1D10A, STRADB, C2orf69, RGL1, ACTR3B, POLR2M, TNIP1, MED22, NTN5, PARVA, FNDC1, ESPL1, PRSS38, STH, STMN3, SLCO1A2, LMNTD2, COX17, SLBP, FBXW8, COLEC10, MLLT11, LFNG, MYO16, WNT3A,
KIF1A, SRM, RAMP2, ZC3H8, TEF, TSNAXIP1, TMED1, KDR, EIF2AK4, PNPT1, C6orf136, SURF6, H1-2, ADD2, UNCX, TRPM2, SPATA33, TRIM32, TIMELESS, NUTM2A, RUNX1, CDK6, SRBD1, LGMN, ICAM4,
CLEC16A, STARD10, HLA-DPB1, MEPE, FCRL4, NUDT22, FGFR2, SGSH, SUMO2, FLG, NOTCH4, KCNN1, PPP6R3, NOSIP, CAGE1, NAB1, JMJD4, SHE, SMG6, EGFL8, ATXN10, RBM48, STIP1, TSSC4, AQP10,
GAGE12G, NCR3LG1, IL12RB2, ARRDC5, PARVB, TCF7L2, VKORC1, DGLUCY, KAT2A, LCAT, NKX2-2, LTB, MTF1, SLC35B2, ALDH2, EXOSC9, DRC5, PUS10, PMEL, DDX23, RSPO3, RPUSD1, KAT8, RFLNA, B9D2,
SEC63, GAGE12C, PMPCA, PHGR1, ANKLE1, TNFRSF14, INPP1, MRGPRF, GOLGA8F, RNF115, RTKN2, H2BC5, SEM1, RNF213, PNPLA3, CATSPERZ, LCE1E, C12orf75, CFAP44, NUP205, ACTRT3, IER3, EFEMP2, ACSL6, IL12A,
LCE5A, VARS1, MAP4K5, MLXIPL, SMIM23, FCRL1, MINDY1, LAT2, PPP1R14B, PHTF1, CAPN10, ACO2, TMPRSS3, KLF5, H3C1, CCR6, CTF1, TARDBP, CD83, OLFM3, IL33R, SULT2B1, ZBTB43, HLA-G, H2AC7,
CHST14, SETDB1, LCE1F, SOCS1, H4C3, WFIKKN1, NQO1, NABP1, TMEM177, ART4, PDHB, PGC, FGF23, SLC37A1, CASR, STAT3, IL10RB, RBM23, ZNF107, AZGP1, ANKRD55, BRSK1, AGMO, PSMD5, KLHL25,
LIF, ORMDL3, EXOSC10, FANCA, OSTM1, DEPTOR, TBL2, ARHGAP31, USP29, PLEKHS1, FAM177A1, PLCH2, PSMB8, MPHOSPH9, ZDHHC4, CADM3, RAB3IL1, H1-1, C12orf60, CFAP221, ALOX15, GRB14, MSH5, BCKDHB, SERPINB1,
CDKAL1, HBA2, MPG, PSMD3, RNMT, HLA-DOB, SEMA7A, SIPA1, STN1, H3C8, CHUK, KCP, EPDR1, UHMK1, B3GNT4, TMCO4, CCR10, CCL21, LRP5, ACO1, HUS1B, CD27, SPIRE2, DNAJC28, SCD,
MCM10, OR12D2, HELZ2, PJA2, GAGE12E, H4C5, WDFY4, PRXL2B, BRAP, CCDC97, AP3B1, NPPA, FBLN7, H2AC6, EXOSC2, B4GAT1, LRRC3C, INPP5E, ZSCAN9, LENG8, GAGE12F, ERG, DSTYK, GLIS3, MYL2,
MUS81, COL11A1, EXOC6, CDKN2D, PFKFB3, EFNA3, NR2F6, GSDMB, KXD1, CHMP1A, EPS8L3, CSMD1, PROX1, DAGLA, OVOL1, FCGR2A, NUTM2E, GCN1, ICAM3, MIMS1, ZNF680, COBLL1, HLA-DQA2, ITGA11, MINDY4,
UQCC1, FBXW2, ERLIN1, IL3, GRINA, METRN, RAD51B, SP1, PA2G4, FBXL16, GRAMD2B, ATP6V1F, MAMSTR, MAD1L1, IL20, PNPLA1, C1orf122, YPEL5, SLC6A18, C4orf17, NT5DC1, TRIM46, RHBDL1, COLGALT2, SLC8A3,
IFNLR1, PRM1, H2BC10, TRIM4, CREB5, ZFYVE16, CYP11A1, S1PR2, HRAS, RTEL1, H2BC21, PPIF, SNRPA1, SLC22A12, POGLUT1, AFAP1, TMCC2, KLHL42, ATG2A, RHEBL1, ULBP2, TAF6, TNXB, NQO2, ZFP36L1,
RAMP3, ADAD1, THRA, MANBA, TCF25, GSDMA, IVD, PSMG1, BAG6, RAB11FIP3, FUBP3, PADI3, CPT1C, STMP1, SLC2A9, ASCL2, PML, RIMBP3C, TIMM29, MLXIP, SLC28A3, CDKL1, ZNF385C, TTC33, NRAP,
GBGT1, DHX58, NFKBIL1, FAS, ARPC5, MAB21L1, CRBN, IL18RAP, FCRLA, KANSL1, PAN2, GGA3, NRN1L, C17orf113, GRB2, RIN1, PRKCH, LCE3D, SULT4A1, DUSP12, PRORP, ARFGAP2, ITSN1, CD247, AKAP13,
CCNA2, CDH23, ZSCAN21, B3GNT8, STRA6, NFATC2, KLC2, OR1F1, SURF2, TRMT10A, RANGAP1, BCKDK, IL10, IL23R, CCDC157, GRIK2, NPM1, DNM2, ADH7, DDIT3, PPT2, PPIL2, WDR53, LPIN1, ARHGAP1,
SGCB, MANEAL, PXN, SMOC1, TNF, CCDC170, CCNB2, SUPT3H, PHAX, HTD2, RPP21, CCR5, YIPF2, EHD1, FADS3, TMEM80, SLC8A1, GRHL3, PRMT5, SDF2L1, CWF19L1, LCE3C, SCAF1, PLA1A, ARAP1,
GTPBP3, RENBP, PTTG1, PRKCE, CSTA, ITIH1, H2BC1, PSMG2, AHI1, TEC, CCDC194, NABP2, CHD7, CFL1, MAP2K6, DGKA, MGAM, DGKD, ARRDC2, CRCT1, KCNK7, C1QTNF2, TMEM135, H3C4, ZNF408,
GPR25, GPX3, UBA52, SMO, OBP2B, BAHD1, PRKAR1B, DPP4, FTCDNL1, CARM1, KNSTRN, CHST12, B4GALNT3, ECM1, TAB1, TLX1, HHEX, PTPN1, BCL7B, LRRK1, C1orf35, UAP1, CRTC3, TENT5A, CGA,
EPS8L2, ESR2, VARS2, ARID5B, LCE3A, MEFV, MC1R, ULK3, MAPKAPK2, CD2, GLUD1, C18orf54, PPM1K, IL1RAPL1, SMTNL2, SSBP4, FAM76B, RPL3, PSKH1, HLA-B, FKBP11, PPP1R11, PARK7, H1-4, XCL1,
RNF212, SH2D1B, IQGAP1, OSM, SPATA2, DNAJC30, H3C6, PYDC1, TGM4, FLNC, TMEM170A, NT5C, GRM5, BABAM1, ANKRD52, CPVL, MROH1, IKZF3, PLA2G2E, TESC, TMEM209, DBP, NDUFB6, BNIPL, IRF4,
INAVA, SFTPD, ESYT1, NKX6-1, DPP9, H4C7, TMEM175, RBM17, HSPBP1, RNF145, SLC17A4, AXL, RTTN, EGR2, CHST3, RPL6, PLEKHA8, EDIL3, ICAM1, LAIR2, MBL2, LBH, FAM117A, PTPN22, LRRC66,
RCC2, CDK2AP1, PHF20L1, MTMR11, MYL6, TAP2, TRA2B, CDCA2, PRDM12, UFSP2, ZSWIM8, ERAP1, WIPF3, TRIM72, BCL2L15, IKZF1, FEM1A, SF3A1, MCRIP2, OPLAH, ZNF263, SLC44A2, CPLX3, ZNF678, GALT,
ZNF618, SLC22A4, TCF19, NOD2, PRR5L, H2BC9, SLC16A9, LTA, TAP1, JMJD8, TJAP1, SMIM20, NEK4, IL22RA1, FARP2, COL11A2, TIGD7, ARHGAP4, TFEB, TSEN15, ASCC3, PDIA2, CNTN5, CCDC77, SDK1,
KMT2D, IL2RB, HLA-DQA1, PHF24, H3C7, ZGLP1, CAVIN2, ZKSCAN1, MCF2L, KPRP, TARS2, IL23A, HSPA6, TOMM6, R3HDM2, NOTCH1, ARID1A, CYP1A2, SLC25A13, PSMB7, C8orf34, PELP1, EFNA1, BUB1, PIK3R2,
SENP6, CCDC33, GABBR1, CCDC6, EHMT2, STAG1, SCX, SLC26A1, ARMC7, FRAS1, MAS1L, STOML1, XRCC2, PLCB3, GGT6, HBA1, BNIP5, TGFB1, SDHB, CERS2, DRC4, MRM2, CFAP36, CCDC187, NCF2,
TMEM87B, CCL19, PRDX5, KRTCAP2, TRMT61A, GPR160, PTPN2, FASLG, TIGAR, CEP250, RAB5B, ZNF276, GJA10, STAT5B, CHN2, ZNF335, IFT172, FAM25A, DGAT1, PACS1, TMC1, RPL7A, RCAN1, TAGAP, IZUMO1,
CHSY1, AVPR2, TRPM7, SNAP47, TOLLIP, DONSON, PLA2G1B, BCAT2, MCM7, ATP9A, DAG1, LMX1B, CCDC63, CFLAR, IL13, KIF11, CASP8, LYSMD1, SLC22A5, SLC17A3, CHTF18, L3MBTL2, FAM89B, LRIG3, EMC2,
CLBA1, LST1, PRKCQ, VPS37D, LRRC34, SUMO4, OXA1L, SRGAP2, GCA, ZGPAT, KNL1, TBX4, GUCY1A1, COMMD9, H2AC21, TRAF6, PSORS1C2, MEOX1, MDC1, PRM3, LRRC56, AP4B1, ELN, SLC22A11, FEN1,
ZNF75A, PTPN11, PLCL2, CHCHD1, LARS2, MRPS7, TP63, ASS1, IL2, INTS12, TRAF3IP2, DSCC1, GRIFIN, AFF3, PPCDC, RAB5C, WWP2, LRRC32, ASZ1, LETM1, H4C6, CSF3, FAM133B, ZFAND2A, STX1A,
IDUA, UBLCP1, LYRM9, ULBP1, ZKSCAN4, WDR1, ERAP2, HSPA1B, IQUB, POFUT4, RSPH1, SVIL, GAGE12H, PADI4, FCRLB, MARS2, MVB12A, SACK1E, EXOSC5, CDK10, SP7, SLC29A3, CRYZL1, MUC6

Gene set: MUSCULOSKELETAL SYSTEM DISEASE
